regulation of translational fidelity
Aspergillus nidulans FGSC A4, Gene Ontology annotations

Any process that modulates the ability of the translational apparatus to interpret the genetic code.

Identifier: GO:0006450
Synonyms: regulation of translational accuracy
Parent terms: is a regulation of biological quality
Child terms with annotated genes: positive regulation of translational fidelity (2); aminoacyl-tRNA metabolism involved in translational fidelity (7); regulation of cytoplasmic translational fidelity (2)
Aspect: biological process
Evidence codes: IBA biological aspect of ancestor; IEA electronic annotation

Genes annotated directly (1):
- ANIA_10771 (L-threonylcarbamoyladenylate synthase): involved in, IBA; IEA

Genes annotated directly: involved in, IEA (4):
ANIA_07554, ANIA_06268, ANIA_07143, ANIA_04616

Further genes annotated to more specific terms (11):
- ANIA_02294 (Elongator subunit ELP3)
- ANIA_10551 (Elongator subunit IKI3)
- ANIA_03413 (40S ribosomal protein uS5)
- ANIA_10195 (valine--tRNA ligase)
- ANIA_04584 (D-tyrosyl-tRNA(Tyr) deacylase)
- ala1
- ANIA_00705 (isoleucine--tRNA ligase ILS1)
- ANIA_06526 (leucine--tRNA ligase NAM2)
- ANIA_03702 (leucine--tRNA ligase CDC60)
- ANIA_10393 (isoleucine--tRNA ligase ISM1)
- rmt2 (protein-arginine N5-methyltransferase)
